# developmental and epileptic encephalopathy, 25

Organism: Homo sapiens
Source: GenCC gene-disease validity submissions

Genes (1):
- SLC13A5 (solute carrier family 13 member 5): strong (autosomal recessive, Labcorp Genetics (formerly Invitae)) PMID:24995870 PMID:26384929; strong (autosomal recessive, PanelApp Australia) PMID:24995870 PMID:26384929; definitive (autosomal recessive, G2P) PMID:24995870 PMID:26384929

Identifier: MONDO:0014392
